# NR2F2_K562_hg19_2 (part 2 of 3)

Organism: Homo sapiens
Source: Harmonizome dataset ENCODE Transcription Factor Binding Site Profiles
Set type: transcription factor binding site profile
Association: gene-transcription factor binding site profile associations by binding of transcription factor near transcription start site of gene in cell line
Measurement: transcription factor DNA-binding by ChIP-seq

Genes, continued:
UBE2J1, POLR2E, LTK, APIP, RAB11FIP2, RBM3, FAM86B2, KCNE4, ANKRD17, DNAJC18, YAF2, VPS37A, TMEM120B, NAA40, B2M, ARHGEF16, NOP58, TMEM11, SLC71A3P, OTUD3, SLC38A1, PRIM1, LIAS, RBM27, MRPL50,
H3C14, SERHL2, PSMA6, P2RX4, PTPN11, RPLP1, ATF7, P4HA2, YIPF3, WDR47, SRSF11, RNF4, ZFPM1, PDSS1, C19orf73, OTUB1, ACCS, GGCT, FAF2, SMC4, ZNF655, NOLC1, TOR1AIP2, KLF11, ATM,
COQ10A, SNORD35A, MACO1, LYSMD3, TBXAS1, SLC38A10, TBCK, SPDYC, NFU1, CHCHD1, POMZP3, TXN2, STK25, GDPGP1, RBM18, GANAB, CEP95, SLC25A5-AS1, PLSCR1, TXLNA, CAMSAP1, C21orf58, TEAD2, GAMT, NPLOC4,
BPHL, ZNF33A, MAGEA3, BOP1, NKAPD1, ZNG1A, LRG1, FIBP, GTF2B, YES1, SCAP, VAMP4, MTHFD1L, KAT5, OSBPL5, RASA4CP, PDXP, RPL13AP5, BCL2L2-PABPN1, PURB, YKT6, AMZ1, ZNF641, RAB19, ZNF239,
SFXN3, COPS4, SLC30A5, OSBPL9, THOP1, DDX23, ZFAS1, SCRT1, PLAGL2, RAD51, ZBTB37, CCL24, FAM216A, MIR4690, TTPAL, SUZ12, MIR4672, SLC16A5, ACP4, MAF1, RAB3D, RAB5IF, TPRKB, MAP2K7, RPS14,
IRAG1-AS1, MIR7-3, MIR4738, SNHG11, SNX13, ASAP3, CCDC148, UROD, TNK2, TUBGCP6, PPP4R3B, ERLEC1, UFSP2, RHEB, ASPH, AARSD1, FERMT3, CACTIN-AS1, KIAA0040, PJVK, AP1AR, TSFM, DHX15, HES2, ZBTB2,
ASPSCR1, MIR4258, MANEA, RHBDD3, RETREG3, SF3B4, ST6GALNAC4, ITGAV, TBC1D10C, EMD, PRKAA1, PPIA, BRK1, ZNF611, STAM, LOC284865, SRSF6, ANKRD13D, PCBP2, FGFRL1, LOC100129518, MIR3124, PSENEN, CAB39, DHX36,
ATP5PD, H2BC20P, PPP1R2, MAPRE1, TRAFD1, IFI35, MAPK9, CPPED1, CENPU, MIR4726, RPL18A, MEAF6, MMRN2, MIR301B, PYGM, ALG2, RHOU, POLR3B, ZRANB2, PABPC1L, NUP37, HECTD3, HJURP, INSIG1, LENG1,
KDM3A, SKIC3, DDIT3, BOLA2, CHST11, PHF14, L3HYPDH, ATP23, FLJ13224, DIS3L2, SLC39A13, ZNF449, HMBOX1, CILK1, COQ7, NIT1, AFDN, CPSF1, RNF5P1, TELO2, SNORD49B, SNX25, RPN1, CTDNEP1, ABL1,
MIR10A, GCDH, MIR4766, UBXN8, CLK2, MRPS23, CEP68, MIR1205, UBL4A, ANKS3, LZIC, TUBD1, MITD1, DAAM1, NARS2, TCTN1, RPN2, SF3B3, LMNA, ZNF343, RBL1, CAVIN1, JMJD1C, CDCA2, SMARCA5,
CCSER2, STOM, POLD1, E2F4, SULT1A3, GLIS2, KPNB1, IMP3, PTGR2, SH2B1, PCYT1A, EREG, BRPF3, MPC2, QTRT1, PRKCI, SETD5, TSACC, MIR1469, RGL1, ANG, DYNC2I1, RAB28, NR4A2, MIR451B,
DNAJB6, ADH5, TTLL11, SF3B2, LOC652276, CBFA2T3, ZBTB33, SLC35G1, ARIH1, FBXO38, SH2D2A, TREML2, THRAP3, CASTOR3P, ERCC4, PTPN12, TSEN15, TBK1, FBXO22, EEA1, SNRPA1, TIMM44, SETD2, SLC25A5, PCNT,
IREB2, MTTP, TCOF1, ANXA4, POLR2M, FBXO30, TMEM167B, KLHL36, SERINC4, CD3D, RPA2, LOC100130691, ZNF227, NAF1, RANBP10, MCEE, PPIL4, HINT1, HDGFL2, ADAM17, SLC22A23, STAT5B, MIF4GD, COPS6, LRBA,
NEURL2, NEIL3, DNTTIP1, CD151, SNX1, SF1, CTPS1, MMUT, POLR1G, PRKDC, IQUB, SIPA1, MIR3618, MRPS16, WDR1, ANKRD50, EIF2B5, RELL1, SPG11, ZC3H7A, SLC6A6, UBXN2A, SRP54, UBE2F-SCLY, ANKRD39,
DNAJC4, MSH4, SNHG29, INPPL1, SMIM19, DEPTOR, MIR21, TP53TG3B, ALMS1, PHYKPL, KRT3, FBXL12, ATXN2, FANCF, CCDC57, YDJC, FAM76A, SEPTIN6, SDE2, PPHLN1, TSPAN14, DUSP3, TMEM192, CCNH, TXNRD2,
RUSF1, CFAP119, SMIM12, SYT5, FECH, HROB, SAPCD2, UTS2B, LARS1, TSPYL6, CTSL, NUDT21, TMEM79, PAQR4, EIF5A, ETFB, TP53I13, FAM204A, EPM2A, SART3, TMEM41B, IFT122, TP53BP2, MCCC2, RUVBL1,
SCARNA17, TPMT, ANKRD13A, FXR2, TBX18, PPP6R2, LDHB, GGPS1, IQGAP1, DDAH2, TMEM161A, NNT, PGBD2, ZNF425, PLAGL1, GXYLT1, SCAND1, KLC3, MAPK3, SZRD1, RRN3, TAF11, KIF1C, SHF, COQ10B,
RPL18, MPND, SCAMP4, TPR, PIP4K2B, RTN4R, RAD51C, MRPL4, VPS37D, ACP5, HBS1L, FOXRED1, DYNLT4, COMT, C16orf86, H2BC1, GSE1, C1GALT1C1, EFTUD2, HSPB6, PRKN, WWC2-AS2, P4HB, ECE2, ORAI2,
HOMER1, TMEM14C, OGFOD1, AIFM2, GGN, TBCC, UBE4A, RPS15, SYCN, LOC100499484, STMP1, SLC35B4, LRWD1, TXN, LRRC59, PDE12, WRAP53, MED30, ISL2, LCA5, TMEM116, ICAM5, RBBP9, GTF2A2, TXNDC9,
CFL1, GOT1, YEATS2, COA7, GOLIM4, PNO1, RABGGTB, IFT140, CCAR2, REXO4, ZFP36L1, CKMT1B, GTF2I, ZNRD2, GATB, PRPSAP1, CENPL, KCNQ1OT1, MDH2, YAE1, CAMKMT, SCRIB, ACTMAP, SUGT1, MAP1LC3C,
CALM1, RABEP2, RAB34, PCF11, SEPTIN7P2, TTC32, EAF1, ETV5, DBF4B, GRWD1, GNB1L, ZNF771, TBCD, TRIM62, APOLD1, NUCKS1, PCSK4, MRPL46, BBS7, TIMELESS, EIF5B, AZIN2, MSANTD2, PCGF6, KATNBL1,
TBC1D2, SLC7A11, SDHAF3, SLC31A1, POM121C, MRPL2, ARGFXP2, SLC22A4, HEBP2, RAN, MIR497, FXR1, ELOF1, PRMT2IP, BLTP3A, MIR4280, GEMIN5, PPP4C, SLX4, TBC1D7, BABAM2, CUL1, BTD, AIP, UBQLN1,
SEPHS1, EEIG1, KLHDC3, ZNF707, FZD1, FTH1, FUT2BP, DUS3L, DEK, DECR2, ABCC1, PCTP, NCOA4, ATPSCKMT, TLCD4, CORO1C, GNS, SPPL2B, MFN2, RPL14, SFT2D3, WDR59, KIF5B, ITGB1BP1, ZNF556,
AHSA2P, TRAPPC4, GRK2, POLA1, PDXDC2P-NPIPB14P, MEX3B, CNOT9, LDAF1, RAP2B, GLI1, DDX54, TRIP11, LOC100287944, COXFA4L2, C5orf63, NUP188, ARID4B, ANKRD53, TRAPPC10, ZNF319, SPSB2, BMPR1A, TECR, TDG, LTV1,
EIF3A, MYRF, AIFM1, SESN1, PIK3R4, PLEKHG6, C18orf54, AKAP8L, IPO7, GBA1, EXTL2, LRGUK, HOXC5, MRM2, CCDC24, CARINH, CPZ, LOC100130987, CCNT1, KCTD21, PCK2, FAM138D, TRMT61B, LOC93622, TRRAP,
SLEAR, TAF5L, ARMC5, H2AC18, SCAND2P, HSD17B11, STOML2, ZBTB47, HBG1, CREB3L4, DNAJB2, CPOX, PSMD3, SOD2, PMS1, MAPK12, FRG1, ZNF619, BTAF1, MRPL36, ACAD10, TRIR, KRT79, EEF2, TBXA2R,
CT45A2, CCDC69, HSD11B1L, COLGALT1, IFITM2, GANC, AAAS, U2AF2, SCRN2, DNAJC27, C5orf22, RFX5, PDIK1L, DENND5A, H2AC12, IFI6, EPCIP-AS1, HINT3, HNRNPA0, SLC71A1, CARD19, BBS5, NOCT, GTF2H2C_2, POLR3C,
CEP85L, ABHD11, RNF31, ATP6V0B, ASIC1, CIRBP-AS1, FBXL6, NLK, C17orf75, LINC00574, MRNIP, IRF2, TMA7, ACOT7, DNMT1, ZNF512B, CLSTN3, CLN5, THNSL1, CUTA, ZNF774, EPB41, PER1, ZNF93, MAU2,
GRAMD1A, DENND3, RNF26, LOC220729, ACTL6A, HIBADH, DYNC1I2, DYNLT2B, CYTH2, NEFH, HPF1, AGPAT4, USP15, SNAR-A9, ZNF251, RPL22, KCNMB3, GNL2, RBSN, WDSUB1, ACTR1B, IFRD2, NUDCD3, TOP1MT, OXNAD1,
KIAA0825, RABGAP1, MLF1, PTBP2, TESC, DET1, NELFA, PTCD2, RBBP4, WSB2, METTL8, TTC4, PEX3, MAST1, AMMECR1L, PCM1, GRIPAP1, PKMYT1, LOC100507462, RPAP3, GPR160, GRB10, PANK3, SPDL1, SNORD55,
DNAAF19, ZNF644, MIR3153, AGBL5, ZHX1-C8orf76, RPL8, SNORA50C, PIGZ, RPL4, POLD3, PCDH1, LOC100133315, BAZ2B, ATP5PF, PLA2G6, ZNF721, DCP2, ADO, SSR4, CDC34, DFFA, MTF2, RNF167, NDUFAF1, SNORD32A,
RBM45, NUP133, CYP20A1, SNRPG, CDK5RAP2, POM121, RCL1, PRPF6, ARF4, DNAJC2, EIF2S1, STK40, B4GALT5, MARCHF7, MCM4, KIF21B, NME1-NME2, MFSD11, NDUFAF4, ZNF473, FAM174C, FAHD1, SLC71A2, SREBF2, ROPN1L,
ERLIN1, CRADD, NME3, IMMP1L, POT1, DMWD, SYDE2, ZSCAN2, ZNF623, CLPP, STAT6, MPZL1, TMEM217, RPS11, N4BP2, ZNF25, CNBP, APAF1, BANF1, STXBP3, SLU7, GJC2, TCHP, THSD1P1, ROCK2,
DDB2, PIGH, CCDC12, PTS, MYH10, ZSWIM8, EPB41L4A-AS1, ZNF791, LOC100506083, NBPF15, FANCE, MAPKBP1, ADRB2, KNL1, TMEM106B, BEND3, RELB, RPL29, LOC642361, DISP3, EEF2KMT, LIN28B, SSR4P1, SCARNA2, RAB1B,
L2HGDH, ADGRG3, ACOT9, TRIM34, N4BP1, SPC25, SLC25A16, EGR2, DBP, HYOU1, ZEB2-AS1, ZNF48, PAXIP1, MIR4441, YIPF4, ZNF212, PPP1R27, SMCR8, KIAA0319L, PARPBP, TUBGCP4, MNT, IGSF9, H2BC9, ZNHIT2,
ARRB1, NUDT8, RAC1, HYKK, NUP62CL, ZNF524, FDXACB1, UBTD1, LOC154761, HNRNPL, DMXL1, PIGL, IDH3B, PTPN9, USP9X, ZBTB43, YPEL3, BLOC1S5, MIR1470, APPBP2, TMEM256, FAM13B, MYB, EDEM3, CR1L,
CAHM, MIR1908, HPN, GFUS, MAP3K6, HPCA, DNAAF2, RPS6KA5, BRD8, YIF1B, RNASEH2A, HCG18, RBP5, PEAR1, ZNF133, COG5, BABAM1, EFCAB7, LINC01547, ARRDC3, CKAP5, DCAF8, ABHD14A, PTDSS2, SNW1,
ATXN7L1, RTKN, SEC14L1, AK4, SRSF3, LINC00471, YY1AP1, LCN15, SFT2D2, TBC1D24, TM9SF1, IFT70A, OPA3, PTGER1, ANKRD26, CDC26, GSTCD, AFG3L1P, DR1, OR4F29, NUP54, FGD6, DNLZ, ATP6V1D, NAIF1,
CNDP2, SAFB2, LRRIQ3, VASN, MRGPRE, FAM3C, RAB14, CASC2, ARL6IP6, UCP2, CDK17, ATXN7L2, ZFP91-CNTF, METTL5, SKA2, DOLPP1, PRELID3B, MARK3, GOLGA4, EXD1, CDC25B, CERS5, PPM1B, ZNF143, RPL10,
DPY19L4, H4C8, MYLK3, SLC25A45, INTS8, MRPL45P2, NRBF2, TRIM41, S100Z, CENPN, FANCD2, RAB2A, EIF4EBP2, LIPC, LOC388553, SUSD3, AGO1, RAB3GAP2, GFM2, ANAPC1, ZNF768, FAM91A1, EIF4H, ANKRD18DP, CYSTM1,
USO1, HUWE1, LOC339807, TRAPPC3, OLMALINC, AMHR2, SLCO4A1, HECTD4, RARA, PI4K2A, H2BC21, CD79A, CHAF1A, TSKU, TMEM198B, LRRC8B, ICA1L, GPATCH3, NPDC1, BLOC1S4, FANCM, VMAC, NCK1, PTTG1IP, CLIC2,
ID1, CHPT1, SLC11A2, ANKRD49, RIDA, CEP290, CHMP2B, TENT4B, GGH, INCA1, SACM1L, PARG, SLC9A8, RIOK1, NCLN, FUCA1, LOC441242, FBXO45, H2BC12, DIDO1, LINC00240, NSMAF, HEATR5B, NFATC3, PEX11G,
AQP3, HTRA2, CCNG1, MAPK14, RBM39, TMEM230, ELOC, DMBX1, CHST12, MIR4522, PLAU, AK8, BRD3, MIR4646, URGCP, PI4KAP2, STAT5A, TM9SF3, PSMC2, EZH2, LOC257396, PDRG1, GALK1, PTPN7, PYM1,
ATP1A1-AS1, TRIM6, CARD8, TMEM138, MAGIX, TPK1, ATG13, LYZ, MMAB, RFC5, PLD1, TMEM63B, SPCS3, USP2, USP16, LBR, INTS1, SMG7, TMEM126A, PASK, ZDHHC3, OPN3, FADS3, LRRC8C, MORN1,
JADE1, ANKHD1-EIF4EBP3, COL8A2, TMEM183BP, MIR9-1, OFD1, DCPH1, ENDOG, DCXR, TAF1D, DVL2, MRPS7, ORC5, AK2, UBE2D4, DNAJC25-GNG10, ZNF252P-AS1, LSM12, BNIP3L, MTHFD2, SND1-IT1, RIC8A, MEGF8, SPATA12, LNPEP,
LYPD4, DDX5, C8orf44-SGK3, RAB39A, FZD4, GALNT4, ZNF680, PSD4, SHISA5, FAM133B, MRPL37, ZFPM2, DDX10, ZFPL1, HSPB2, PFKFB2, CACYBP, NRAS, CLUH, CD320, RAB11FIP1, LRTM2, ATP5IF1, MIR4633, NBPF1,
LINC00467, FRAT1, STK17B, USB1, SENP1, CZIB, DZANK1, SNORA7A, STK11IP, BMF, PMPCB, CSRP1, MIR3615, TM7SF2, ZCRB1, SAT1, GTF2IRD2, LPCAT3, TFR2, LURAP1, STAG3L4, LRRC8A, SERINC5, MIR4505, ARTN,
PPP1R13L, HMGB2, SDC4, COMMD4, SAT2, ZYG11B, CCDC90B, SNAR-A2, SPNS1, ZNF397, LOC100507194, NFATC2IP, GPR137, IMMT, SKP2, ICA1, HINFP, P2RX6, LOC646626, CHRNA5, LYPLA1, SNORD2, SRRM1, PRMT1, CARF,
RPL27A, FAM138E, UBR3, PTBP1, NADK, ACAT1, TRIM11, CARHSP1, STPG1, UBE2R2, NUDT9, H1-5, TNFRSF8, RPPH1, GMPS, ZNG1B, CGGBP1, LMO4, DNAJB12, CHMP4A, PIKFYVE, PIAS3, KPNA3, ERBB2, CEP89,
CLPX, VAPA, ZNRF2, PDP2, PPP1R8, BOD1, IFT52, SNORD52, FOSL1, PXT1, FIP1L1, KMT5C, RITA1, PRCD, EXOC2, NDUFS3, ATG3, PRPF4, HMMR, KLC2, TNFAIP8, MTREX, SPRTN, NUP214, LRRN4,
ATAD3B, MIR148B, RPL23, WEE1, RAC3, PHF10, OXA1L, GAD1, SYCE2, ING2, ADAM15, FAHD2B, PLA2G12A, WDR12, ABCA2, SF3B5, ZNF268, UBA1, ZNF778, RAB30, VKORC1, UBA2, PAPSS2, MIR1208, E2F1,
RREB1, PARP2, GALM, MRGPRX3, TEN1, LOC100131691, RAB26, NDUFV3, RNF217-AS1, P4HTM, MTHFS, KLHL8, LOC113230, NCOR2, OXSR1, RIOX1, YME1L1, FOXD3, PRICKLE3, ING5, LGALS8-AS1, CARNMT1, PRP4K, ITGA5, HMX3,
GNPDA1, PLRG1, GTPBP10, CDKAL1, ZNF445, DLX2, SMIM3, BTF3L4, TAOK1, ISCA1, DEFB122, NADK2, PTGDS, ARPC5, ECI2, DCAF6, PIM1, ABCA17P, PJA2, NDUFC2, TIA1, SF3A3, ABT1, PSIP1, MIR143,
AIM2, BCL7C, GTF2H2, STRIP1, ALKBH2, FOXJ3, AGTRAP, ARHGAP1, SNORD50A, S100A13, SEC14L5, TERF2IP, FRYL, CFAP97, PNKP, NASP, MAPK6, ST7, COQ6, AHCYL2, THAP7, SPAG17, PGAP3, CLUHP3, WASHC1,
MAGOH, ESRRA, KCNK1, TTC31, TMEM187, LRSAM1, SNX21, PAPOLA, DNAJB1, GRK6, NR4A3, TMEM205, ELK4, SRPRA, MRPL54, APOBEC3D, ANKRD24, CD2BP2, TEX264, TMF1, LOC344967, PCBD2, ATP5MJ, LDAH, RMND5A,
WDR26, MDH1B, H3C2, LYPLAL1, DCAF13, MVD, PUS10, CPSF4, LETMD1, MED13, NCAPH, POLDIP2, FAM138A, CCDC32, CNOT6, IRF2BP1, CELF3, MOB1B, RPL27, SP8, CHCHD7, SEC11A, ARMC8, FCGR2C, HES1,
GPATCH8, SENP3-EIF4A1, WDR36, EMC4, ZNF69, EMC7, CHMP2A, KIF20B, C19orf33, ANKRD16, TMEM50B, ZNF668, ZNF8, CASP9, ICAM1, PSMD7, TES, CD82, ATAD5, SERF2-C15ORF63, ELP2, XRN1, ST6GALNAC1, C5orf24, RAD17,
GABPB1, ANKRD45, GET4, PTMA, ATF4, AP4B1, DDB1, TAX1BP1, ZNF480, CNOT11, PPP1CA, UCP3, ZNF14, ARCN1, TUBA1A, MIR4734, NUBP1, C1orf159, LIN7B, EMC6, SAP30, ATG9A, ADSS2, UBAP2L, CNOT6L,
COPA, HNRNPH2, HMGN4, LRRC61, DHRS12, COX20, PRRT3, ZBTB4, BTG1, RAB29, AP2M1, UGDH, FAF1, SIX4, LOC643339, ZNF468, DYNC2I2, BECN1, XPO1, MLKL, HPCAL1, DOK3, HGSNAT, MLLT6, SMG9,
TRIM38, FLJ42351, SSPOP, HCN2, KIAA0586, PDE7A, FAM89A, ZNF124, DDX6, SLC2A11, IARS1, MIR4651, INTS2, TMEM175, POLR2D, GTF2F1, TRAF3IP2-AS1, MPC1, DBNL, IL21, SMCO1, TIMM22, RELT, SLBP, SARM1,
TLN1, BMS1P4, ZNF204P, PPME1, UBE2M, ERP29, CDC25A, TEX10, DIAPH1, EFL1, MRPL45, AP1G1, ZNF446, PUSL1, SNPH, SYS1, NDUFA1, LOC100130880, BRD3OS, CTNNA1, TTC27, ZNF621, LOC100270746, PIGF, NRROS,
RPS21, USE1, MINDY1, SCYL2, PTOV1, TRADD, RPS23, SMPD4, PQBP1, SS18L2, LOC155060, DYNLT1, CAP1, TMED7-TICAM2, NAV1, DDX50, CRLF3, PRMT2, GDI2, PDZD7, NUAK2, ERCC6, REL, DMAP1, RNF182,
HAUS8, GSK3A, SNAR-A13, KHDRBS1, NFKBIE, IL17C, HVCN1, MAPDA, ATF6B, UHRF1, HNRNPD, MPG, SLC25A3, DNASE1L1, DPM2, AZI2, RAPGEF3, PRUNE1, WDR13, NUCB2, PUF60, TRMT112, LRRFIP2, ANKRA2, ST20-MTHFS,
DRG1, SMIM14, ATXN2L, CXCL2, ZNF146, GPKOW, USP38, PBXIP1, LOC100507377, RPL13A, CHORDC1, MRPL41, ENO3, EEF1D, TMBIM6, BBS4, AMD1, PHLDA1, TUBB2B, MPV17, RXYLT1, LTA4H, TCFL5, MIA3, SNAP29,
SEC24C, CALR3, STK11, ABCC5, PAIP2, UXT, ZBTB20, SPTY2D1, MTRF1L, NUP88, CORO2A, CENPS-CORT, BRIP1, PLAAT3, CCDC136, IGSF8, SCD, CMTM4, RPS29, TXNL4B, DPM3, SFR1, SNORD38A, C10orf88, PPM1J,
POLR2F, ESYT1, NR6A1, PGD, ZNG1C, U2AF1, CCDC146, PFDN1, DHX40, CHRAC1, NDUFB10, RNASE4, LOC100506023, MKLN1, EDC4, DCAF10, MAFK, TOMM6, OCEL1, FPGT, RMP64, TRNAU1AP, ZNF740, SMAD5-AS1, CA8,
RNF111, ARL4A, SPINDOC, DAB2, B3GNT8, DYRK1A, MAP4, ZFP36L2, SP5, LGALS1, ANKRD11, TCIRG1, RB1CC1, RAB3GAP1, SLC25A11, PTH2, PRTFDC1, NAPG, PARP3, AARS1, C20orf144, BAZ1B, C16orf95, TACC3, LOC643201,
FAM138C, RPL22L1, NAPEPLD, PTPN1, USP4, H2BC26, PARP1, RPL21P28, ADNP, AVIL, MBLAC1, ZNF436-AS1, MCUR1, EXOC3-AS1, TIPARP-AS1, B4GALT3, ANLN, CDK6, COMTD1, SARS1, MNMIP1, DRC9, SMIM13, BCL2L13, MIR4784,
ZNF442, LEMD3, NFS1, CIB1, UBE2Q2, OXCT1, TMEM181, LOC100132356, TAF6L, NUP62, MIR4729, DENND1B, RNF10, EIF4EBP1, ST3GAL4, DNASE2, POLQ, ELAPOR1, LCLAT1, ZSCAN22, FSAF1, SNORD68, SNORD75, KANSL3, NFKBIB,
GCHFR, CTU1, MICOS10, NUP98, KRABD3, MIR3912, KLHL18, PMM2, SAMTOR, DBT, TMEM86A, DCTN5, LAMB1, CITED2, LYRM4, UBE2L6, C11orf58, RAB33B, PRDX4, ERV3-1, PCYT1B, GRN, MSH2, HSF1, SNORD74,
CLK4, IPO13, SH2D3A, ERAP2, CHERP, UPF3B, TANGO2, CCNL1, ABCB9, REXO1, CD55, RPS27L, ODR4, BLVRA, CDR2, ITPR1, NSDHL, MIR423, GALNT6, STX12, FOXO3, TYW3, BLOC1S1, GTF2IP1, SNORD105,
HEATR1, RCC1, ZNF441, PPAN-P2RY11, TMUB1, NFKBID, APOA5, TTLL4, EIF4E, EPN1, KRTCAP2, NMI, KIAA1958, SGMS1, TMEM221, HEMK2, NUP43, NIPA2, ZNF408, PPM1F, MIR1207, TOE1, MIR182, PMF1, VPS72,
ARNT, LOC150776, MEMO1, ARF3, GYPB, TAF2, BKGD, PLEKHJ1, RABEPK, SLC35B2, DNAAF6, COG7, FNBP1, SEC22A, QDPR, TULP2, HSPA9, KCTD13, GDPD1, KIAA0513, TTC9C, POLR3A, MIR19B1, CSF1, ST3GAL3,
HNRNPA1L2, TOGARAM1, ACTR3B, MIR4488, MCM3AP-AS1, NT5M, NDUFV2, HDDC2, RCC1L, EXPH5, MSH6, LOC100268168, NAP1L1, BLVRB, DAGLA, ZNF250, ZSCAN9, ZNF780A, NMNAT1, NMNAT3, RBM12B-AS1, ZNF767P, FABP6, ZDHHC14, LOC100128593,
MOSPD3, MIR145, NUMA1, SRPK1, FCHO2, TNFSF12, PPA2, RHOH, TMEM170B, VPS13C, SIK3, DPP3, FBXL5, PHF13, PRKACA, ATP5MF-PTCD1, HEYL, ZC3H14, LEMD2, MMP11, HIP1R, TMEM64, LOC100289511, ANXA2R, FDPS,
DTL, DRC10, FER, SNORA60, RNF113A, NUDT18, KLK8, PI4KB, IFITM5, VEZT, TUBB6, CBX1, RAD51D, UVRAG, UQCC6, PPP1CB, ALDH1B1, RRP1B, SCNM1, PPP1R35, SERINC1, PCNA, ELOVL1, AIMP2, LRRC71,
SNX16, FAM53C, MRPL9, DUSP7, RANBP3, PER2, PPP3CB, RAP1GAP, TP53TG3C, TMEM170A, MTMR4, ZNF670-ZNF695, MAP3K12, LMO2, CAPN12, DLX1, SDSL, SDF2, EOGT, PYCR2, MTMR9, ARIH2OS, RRM2, NAPSA, TOR2A,
TTF1, SLC39A4, MSANTD4, NCR3LG1, NSUN5P2, MOSPD2, MRPL53, ZNF410, NCEH1, ZFC3H1, GSTP1, TRIM65, BLOC1S1-RDH5, WDR19, SCARNA16, FYTTD1, MAN1A1, SLC39A3, NHERF2, S100A2, TLR5, RPL41, ATR, CCN1, ILRUN,
ZNF322, RBM14-RBM4, SNORD43, MRPL34, C3orf18, SNRNP35, U2SURP, INSRR, ANXA7, MIR210, ATP6V1F, PCGF2, PRR14, DDX41, RIMBP3, MTFP1, CREB3L2, SIRAL1, PHB1, STING1, AJUBA, WDCP, SIAH2, SACK1H, RRAD,
KCNN1, ADAM10, TTC1, UTP11, PPP6C, TMEM52, SPRED2, GABRE, ZBTB49, ABCC4, MATCAP1, ACADM, TXNDC15, VMA12, RD3, SUN2, PGPEP1, PLEKHF1, TAF5, WHRN, GTPBP4, MIR1250, MMAA, BST2, SEPTIN1,
MIR4485, TTLL7, PACC1, NCOA3, MTFR1, PIGY, FBXO48, LAPTM4A, KPNA2, PUM1, PDIA4, SLC35F5, TNFRSF10A-DT, HERPUD1, SREBF1, MAP1LC3B, GLS, CILP, CXorf58, METTL6, DBI, TGFBR1, MIR4453, CYSRT1, CEP41,
H1-2, DNAH3, LINC01011, CCNB1, AGO2, APOA1, ITFG1, TRIM6-TRIM34, NDUFA6, ZNF428, ZNF296, ZNF12, AP3S1, CDCA4, GUF1, ZNF181, CNOT12, CPSF6, ANAPC7, HNRNPR, IMPA1, BIN3, MIR425, COX14, SLC2A13,
AAGAB, MIR663A, ARMC10, TFE3, TRAM1, MIR4727, WDR6, NFXL1, CTSD, STAR, C11ORF48, CRB2, TNFSF12-TNFSF13, SLC41A1, SNRPD1, MYL3, MRPS14, SNHG8, LOC286059, ASNSD1, TAB3, COPS2, PEF1, PCGF3, WDR55,
TGIF2-RAB5IF, OR4F16, FLJ37035, SHBG, KIF15, KIF9, SUMF1, EZR, ACTR3, DRC3, EIF3J, NDUFB9, COX17, ELF4, IFT20, PSMD8, MYBPHL, MAD1L1, MIR4795, GSPT1, MIR4740, MAK16, B3GALT4, KNTC1, STXBP5,
RBM19, ERBIN, NAT9, MRPL18, FAM241B, BCLAF1, ZNF384, PDCL3, ARMC1, RNPS1, HSDL1, AASDH, KCTD2, WBP2, SLC66A1, SLC35B1, PDCD6, CKAP2L, LINC00482, THUMPD3, AP4M1, UBE4B, RPRD2, LRRC20, RBM15,
HUS1, SMYD2, DCAF7, FAM225A, HJV, CUL9, APBA3, CIAO1, EXOSC9, SNORD81, TSLIG3A, MIR202, DLG2, ADIPOR1, TMEM38B, PHC3, MIER1, LPIN1, DPY30, STARD7, DUS1L, FBF1, NHP2, HRAS, ZNF839,
DLEU1, CHKB-CPT1B, LDB1, MICAL2, ZNF747, CENPW, SLC45A3, EIF3I, BAMBI, TENT5B, TTC7A, MEN1, NUDT13, PCBD1, TMPPE, DNTTIP2, B4GALNT1, VTI1A, SFXN5, PLEKHA3, EMC3, B3GALNT2, EGR1, LINC02897, ACP2,
TMEM43, SAMD4B, MED8, EEF2K, FAH, UTP14A, SACK1E, TIPARP, STRADB, DNAH14, FARSB, AVPI1, HDAC3, RPS9, EIF6, RHPN1-AS1, PLSCR2, AMN1, AQR, MED16, MAP2K2, DRAM2, CDK9, LOC100093631, SDHAF1,
INTS5, ALDH4A1, BTBD8, FRA10AC1, HOXC13, MIR181C, ERCC6L2-AS1, TARBP2, NSUN2, MIR195, QRICH1, SNUPN, LDLRAD3, RPL23AP53, AURKA, FBXO36, VGF, LOC100287042, RLF, TMEM242, DLGAP5, TRMO, ZCCHC4, PSPC1, GYPA,
APH1A, RPL36A-HNRNPH2, NR2F6, MYADM, DCBLD2, TEDC2, TINF2, H3C15, MYLIP, SCMH1, PAXBP1-AS1, NFYC, CAPZB, STAMBP, CDADC1, HOMEZ, ENOSF1, NHLRC2, NTMT1, ZSCAN26, EEF1AKMT2, HBEGF, SNORD83B, CYB5R4, RUNDC1,
LCTL, UBXN4, IGF2R, E2F2, GBA1LP, YARS1, RTBDN, ZNF487, ZGPAT, NECTIN2, EFNA4, PTPRVP, ZDHHC24, SERPINH1, DNM1, KMT5A, GABARAPL1, KRT10-AS1, SMAGP, VPS18, FAXDC2, HOXB9, CBFA2T2, MAP2K1, KIFBP,
USP20, MIR3913-2, H1-3, SLC17A5, BLZF1, CDC25C, HADH, PKIB, EEF1A1, GDF11, RFWD3, PKN3, TXNDC11, HOOK2, WASHC5, TICAM2, ZFX, CNPY4, CYLD, BCL10, SNORD36B, SNTA1, KRTAP10-6, SRA1, IRAK2,
ZDHHC17, RALY, TMEM50A, TRAPPC13, ATG5, PSMD5, PEX12, TMEM150A, RPS19, EED, MCM10, DPF2, GTF3C5, ARRDC4, MIR2861, PRKAB1, ZMYND19, BCR, SYT7, SNRNP200, KDELR2, STC2, NAA80, SULT2B1, DUSP21,
LCMT2, DHCR7, SEPTIN8, PARP12, ZKSCAN5, RABIF, COASY, ZDHHC12, SYCP2L, BBS12, CYTH1, MICU1, NSUN5P1, ATP2A2, ZNF800, TSPOAP1, RPS27A, RASSF3, DCLRE1B, NOD1, NAT14, ELMOD2, CFLAR, EIF4A1, GOLGA2,
TMEM167A, FPGT-TNNI3K, FGF5, SLX1B, POLA2, TSKS, FOXRED2, WDR75, JAGN1, HHEX, TMEM223, NAT10, RPS7, KIFAP3, UNK, THADA, UBE3D, TOM1L2, SLC1A5, ODAD1, LRIF1, TMEM101, CMTM3, MSTO2P, FNDC5,
PGM3, CTTN, ISY1, NCOA5, RPS19BP1, WNT1, ZNF205, ARF5, MTX2, VOPP1, ELAVL3, DOLK, GPR83, NSD3, FH, RNF181, LZTS2, RILPL2, FASTKD4, ZNF501, SSR1, DNAJC28, NEMP2, AOPEP, RTEL1-TNFRSF6B,
PIK3R2, PPAT, KLC4, TMEM69, PGAP2, EPC2, LPGAT1, INO80B-WBP1, LYST, CDV3, TP53INP2, SMG7-AS1, SMG1, DUSP10, KMT2E, UBA52, SAR1A, CLSPN, ACTN3, WDR82, LDLRAP1, MUM1, SLC25A18, LMNB2, LEPR,
ZNF687, DNAJC21, MIR4276, TASOR2, DDX51, PILRB, PNMT, SFT2D1, STIP1, APOBEC3C, MIR4470, H2AX, EPS15, ACAA2, ORAI1, SLC43A3, TEPSIN, RINT1, TBL2, HMG20A, SLC2A4RG, TLCD2, CDC27, CTNNBIP1, ADAT1,
LOC285074, TXLNG, SLX9, RPLP0, SLC25A20, SNRPA, RNF149, AKAP9, CCDC97, MED9, FAM78A, TNRC18, CASTOR2, RAB11B, CCP110, LRRC42, WIZ, MIR4687, SLC35A4, MICOS13, MON1A, ODF2, ATP5MC2, NRF1, INVS,
CACNB3, AVPR2, DYNLT2, SHQ1, SLC12A9, ZBTB35, TMEM17, CPLX2, DCUN1D3, COQ9, TTC21B, RUBCN, RPS15A, SNAR-A1, CLIC4, HSPA4, CRACR2B, CRBN, LSM7, CLDND1, ABHD15, NPHP1, MBTD1, AIF1L, PXMP4,
IRF3, KPNA5, H2BC15, SRSF5, CYP51A1, LEKR1, MANEAL, NPM1, SNRNP48, COMMD7, GFOD2, NKIRAS2, ABHD18, RFC4, KCNAB2, CDC50A, PAICS, C22orf23, NARF, CDC42EP4, LOC100507373, CABLES2, ARAP3, BDP1, LYZL6,
CDC73, ZNF696, NUDT2, LOC100505666, FBXO24, NOP14, KIN, SASS6, GNL3L, SNU13, RPS5, LINC00092, ARID2, ACKR1, CEP350, STEAP3, CTSV, TUFT1, KCNC3, COX5B, ASNS, MOB1A, SSU72, MXD4, THRB,
RBBP5, PKM, TAL1, MTPN, ALAS1, C8orf76, BCAT1, EIF3CL, VTRNA2-1, CMTR2, MTO1, TFAP2A, BZW2, CENPBD1P, SPAST, FCHSD2, ATRAID, CYBRD1, KATNB1, GAR1, TUBA1C, ARHGEF1, TUBA1B, HSF4, WASHC3,
KANK3, CIAO3, PCIF1, SMARCD1, EIF2B3, TM9SF2, STAU1, SLX4IP, HOXC4, SLC68A1, EEIG2, TMED10, FZD9, PNPLA6, SLC27A5, SPECC1, PNPLA8, DIPK1B, SLC4A2, SUGP2, LOC145783, WARS1, PRKCA, TRPC4AP, MVK,
AURKAIP1, VSTM4, SACK1A, SGK3, IQCE, RAP1GDS1, SERPINB9, SLC18B1, TTF2, ORMDL1, UBB, CDC42BPG, DCBLD1, GUK1, OSTM1, RRP8, SNX15, PGGT1B, REV1, KAT6A, GADD45GIP1, ALYREF, GTPBP3, PIGX, ACAP2,
MIR3150A, AKR1A1, TRIP10, MACROH2A1, RPL9, VPS25, DPP9, PARD6A, EML3, SWSAP1, TOB1, TMSB4X, ADAMTS14, CSPP1, SH2D6, C11orf65, EARS2, MIR4442, PATL1, STX18, DOCK4, KCTD7, UBE2E1, SLC19A2, ZNHIT6,
H2AC6, MIR1915, CLTA, TBC1D5, DNAJC27-AS1, DPH5, DYRK1B, SNORD24, BICD2, AMZ2P1, AP3M1, PPM1D, SLX1A-SULT1A3, KCNH2, TOMM7, ZNF215, TSGA10, SLC67A1-AS, BCL2L1, USP8, AXIN1, C19orf48P, GGTLC2, MIR200C, NDUFV1,
CRK, ARL6IP1, ARL2-SNX15, DERL1, RGS2, CHRM1, WASF2, LYN, CORO7, CCDC28B, PDXK, MIR639, CDK5RAP1, CHCHD3, PHLDA2, CDS2, PTK6, SHC1, CDC123, ROMO1, ZFAND1, MIR3184, VDAC3, MYCBP, ACAD9,
BAHCC1, CBX3, CNN1, SNRPB, DEDD2, ATG7, PTRH2, TIMMDC1, ATP5PO, CPQ, SERPINB6, CATSPERD, ZNF670, GTSF1, OSTF1, PPAN, BCAT2, BLOC1S3, CRYZL1, LMBR1, AXDND1, PTGES2, CISD1, SRP68, RBM7,
BRAF, POFUT4, PIP5K1C, POLE2, TFCP2, MIR3202-1, SKP1, ZNF775, TP53BP1, HEY1, HOXC6, WWC2, H2AC14, GATD1, RIMBP3C, TOP2B, TENT4A, ENKUR, CARM1, BOLA3-DT, SETX, SLC39A11, CCDC50, NBR1, SNORD95,
TALDO1, GTPBP2, HMGXB3, LRRC57, DHX29, MPHOSPH10, THAP11, ATP5F1D, MAN1C1, BCKDHA, ATP5MK, ACD, BRMS1, ANKRD13C, PRAME, CARD8-AS1, PEX13, GOLGA7, PRPF38A, GEMIN8P4, NDUFA7, TMEM258, MAPKAPK3, RPS13, RTL10,
DNM1P41, KMT2A, PAM16, HDAC11, SENP3, ASCC2, BLOC1S6, UQCC3, DMC1, GORASP2, SERTAD2, GBE1, H3C7, CDCA5, ATF5, TTI1, PRELID2, USP28, GHRL, DENND4A, ANKRD20A2P, WASHC2C, PSMD2, H2BC14, ADGRD1,
MRPS22, KICS2, ZNF518A, NPHP4, CBFB, DMRTC2, H2BC5, CATIP, ZC3H6, NICOL1, ZNF628, MPI, CCNE2, SETD4, LAS1L, KLHL24, DIXDC1, VRK3, ARL15, LCA5L, LRRC32, ARF1, ENTPD7, SPMIP3, PGP
